22q13.3 deletion syndrome
Homo sapiens, Enrichr library Rare Diseases AutoRIF Gene Lists

Set type: genes associated with a disease
Resource: https://amp.pharm.mssm.edu/geneshot/

Genes (39):
- ABR (ABR activator of RhoGEF and GTPase)
- ACR (acrosin)
- ARSA (arylsulfatase A)
- BCR (BCR activator of RhoGEF and GTPase)
- BRD1 (bromodomain containing 1)
- CACNA1C (calcium voltage-gated channel subunit alpha1 C)
- CHKB (choline kinase beta)
- CLK2 (CDC like kinase 2)
- CNTNAP2 (contactin associated protein 2)
- DIAPH2 (diaphanous related formin 2)
- EHMT1 (euchromatic histone lysine methyltransferase 1)
- EP300 (EP300 lysine acetyltransferase)
- GRM5 (glutamate metabotropic receptor 5)
- IGF1 (insulin like growth factor 1)
- MAPK8IP2 (mitogen-activated protein kinase 8 interacting protein 2)
- MARCO (macrophage receptor with collagenous structure)
- MECP2 (methyl-CpG binding protein 2)
- NF1 (neurofibromin 1)
- NFAM1 (NFAT activating protein with ITAM motif 1)
- NGF (nerve growth factor)
- NOTCH1 (notch receptor 1)
- NUP50 (nucleoporin 50)
- PARVB (parvin beta)
- PIK3CD (phosphatidylinositol-4,5-bisphosphate 3-kinase catalytic subunit delta)
- PIM3 (Pim-3 proto-oncogene, serine/threonine kinase)
- PLXNB2 (plexin B2)
- PSAP (prosaposin)
- PSD (pleckstrin and Sec7 domain containing)
- PTEN (phosphatase and tensin homolog)
- RABL2B (RAB, member of RAS oncogene family like 2B)
- SCO2 (synthesis of cytochrome C oxidase 2)
- SHANK1 (SH3 and multiple ankyrin repeat domains 1)
- SHANK2 (SH3 and multiple ankyrin repeat domains 2)
- SHANK3 (SH3 and multiple ankyrin repeat domains 3)
- SMARCB1 (SWI/SNF related BAF chromatin remodeling complex subunit B1)
- STS (steroid sulfatase)
- SULT4A1 (sulfotransferase family 4A member 1)
- TNFRSF13C (TNF receptor superfamily member 13C)
- TYMP (thymidine phosphorylase)
